positive regulation of epidermal cell differentiation
Homo sapiens, Gene Ontology annotations

Any process that activates or increases the frequency, rate or extent of epidermal cell differentiation.

Identifier: GO:0045606
Synonyms: up regulation of epidermal cell differentiation; up-regulation of epidermal cell differentiation; upregulation of epidermal cell differentiation
Parent terms: is a positive regulation of epithelial cell differentiation; is a regulation of epidermal cell differentiation; is a positive regulation of epidermis development
Regulates: positively regulates epidermal cell differentiation
Child terms with annotated genes: positive regulation of keratinocyte differentiation (23)
Aspect: biological process
Evidence codes: IDA direct assay; IEA electronic annotation; IMP mutant phenotype; ISS sequence or structural similarity; TAS traceable author statement

Genes annotated directly (7):
- BMP4 (bone morphogenetic protein 4): involved in, IDA PMID:18823971
- DSG1 (desmoglein 1): involved in, IMP PMID:24594668
- IL20 (interleukin 20): involved in, TAS PMID:11470428
- KDF1 (keratinocyte differentiation factor 1): involved in, ISS; IEA
- SFN (stratifin): involved in, ISS; IEA
- SFRP4 (secreted frizzled related protein 4): involved in, IDA PMID:18938133
- SULT2B1 (sulfotransferase family 2B member 1): involved in, IMP PMID:28575648

Further genes annotated to more specific terms (20):
- NUMA1 (nuclear mitotic apparatus protein 1)
- NME2 (NME/NM23 nucleoside diphosphate kinase 2)
- TRIM16 (tripartite motif containing 16)
- MACROH2A2 (macroH2A.2 histone)
- ETV4 (ETS variant transcription factor 4)
- PRKCH (protein kinase C eta)
- DSP (desmoplakin)
- VDR (vitamin D receptor)
- PKP1 (plakophilin 1)
- CYP27B1 (cytochrome P450 family 27 subfamily B member 1)
- KRT14 (keratin 14)
- SPRR5 (small proline rich protein 5)
- MACROH2A1 (macroH2A.1 histone)
- ALOX15B (arachidonate 15-lipoxygenase type B)
- ZBED2 (zinc finger BED-type containing 2)
- MED1 (mediator complex subunit 1)
- NCOA3 (nuclear receptor coactivator 3)
- COPS3 (COP9 signalosome subunit 3)
- FOXC1 (forkhead box C1)
- MIR125B1 (microRNA 125b-1)
